Organism: Mus musculus
Source: miEAA, GO Annotations indirect mature

microRNAs (41):
- mmu-let-7a-5p
- mmu-miR-1192
- mmu-miR-124-3p
- mmu-miR-129-5p
- mmu-miR-136-5p
- mmu-miR-149-5p
- mmu-miR-1962
- mmu-miR-196a-5p
- mmu-miR-19b-3p
- mmu-miR-210-3p
- mmu-miR-24-3p
- mmu-miR-26b-5p
- mmu-miR-290a-5p
- mmu-miR-292a-5p
- mmu-miR-301b-3p
- mmu-miR-3065-5p
- mmu-miR-329-3p
- mmu-miR-33-5p
- mmu-miR-335-3p
- mmu-miR-339-5p
- mmu-miR-340-5p
- mmu-miR-342-3p
- mmu-miR-344g-3p
- mmu-miR-3470a
- mmu-miR-362-3p
- mmu-miR-362-5p
- mmu-miR-377-3p
- mmu-miR-449a-5p
- mmu-miR-466h-3p
- mmu-miR-466i-3p
- mmu-miR-485-5p
- mmu-miR-495-3p
- mmu-miR-5107-5p
- mmu-miR-5116
- mmu-miR-541-5p
- mmu-miR-582-5p
- mmu-miR-758-3p
- mmu-miR-760-3p
- mmu-miR-7b-5p
- mmu-miR-879-5p
- mmu-miR-9-5p

microRNA set: C2H2 zinc finger domain binding (GO:0070742)
